# PMC4596691-pone.0140049.s007.xlsx-Unstimulated DE genes-Up-regulated

Organism: Homo sapiens
Source: Enrichr library Rummagene signatures
Set type: gene sets mined from supplementary tables of open-access papers
Resource: https://rummagene.com/

Labelled up (61):
ADAT3, ADM, AGPAT5, ANTXR2, CCNB1, CD63, CD70, CDC20, CDCA8, CEBPD, CLEC12A, CST7, DTHD1, ECT2, ESM1, FAM110C, FCER2, GRAMD1C, GZMA, GZMK, H2AC4, H2AC8, H2BC13, HOPX, IL18RAP,
JAKMIP2, JAML, KCNK5, KLRB1, LGALS3, LYAR, MELK, MFSD2A, NME1-NME2, NME2, NME2P1, NPC1, NSG1, OAS1, PCLAF, PDCD1, PRG4, RBBP8, RDH10, SLAMF1, SLAMF7, SLC1A1, SLC39A10, SLC5A3, SPINK1,
STON1, STON1-GTF2A1L, SYN1, TIMP1, TMEM255A, TOP2A, TPGS1, TRIM69, TRIQK, WHRN, ZNF296

Study: PMC4596691
